Organism: Rattus norvegicus
Source: Gene Ontology annotations
Aspect: biological process
Evidence codes: ISO sequence orthology

Genes annotated directly (1):
- Trnt1: involved in, ISO

Further genes annotated to more specific terms (6):
- Zcchc7 (zinc finger CCHC-type containing 7)
- Exosc10 (exosome component 10)
- Exosc8 (exosome component 8)
- Exosc2 (exosome component 2)
- Exosc9 (exosome component 9)
- Exosc3 (exosome component 3)

GO term: tRNA surveillance
The set of processes involved in identifying and degrading defective or aberrant tRNAs.
Identifier: GO:0106354
Parent terms: is a tRNA decay; is a RNA surveillance
Child terms with annotated genes: TRAMP-dependent tRNA surveillance pathway (6)
